oncogene-induced cell senescence
Homo sapiens, miEAA, miRPathDB GO Biological process mature

microRNAs (10):
hsa-let-7a-5p, hsa-let-7c-5p, hsa-miR-125b-5p, hsa-miR-1297, hsa-miR-142-3p, hsa-miR-15a-5p, hsa-miR-185-5p, hsa-miR-196a-5p, hsa-miR-196b-5p, hsa-miR-26a-5p
